adenylate cyclase-modulating G protein-coupled receptor signaling pathway
Danio rerio, Gene Ontology annotations

A G protein-coupled receptor signaling pathway in which the signal is transmitted via the activation or inhibition of adenylyl cyclase activity and a subsequent change in the intracellular concentration of cyclic AMP (cAMP).

Identifier: GO:0007188
Synonyms: adenylate cyclase-modulating GPCR signaling pathway; G protein signaling, coupled to cAMP nucleotide second messenger; G protein signaling, coupled to cyclic AMP nucleotide second messenger; G protein signalling, coupled to cAMP nucleotide second messenger; G protein signalling, coupled to cyclic AMP nucleotide second messenger; G-protein signaling, coupled to cAMP nucleotide second messenger
Parent terms: is a G protein-coupled receptor signaling pathway
Child terms with annotated genes: adenylate cyclase-activating G protein-coupled receptor signaling pathway (62); adenylate cyclase-inhibiting G protein-coupled receptor signaling pathway (58)
Aspect: biological process
Evidence codes: IBA biological aspect of ancestor; IDA direct assay; IEA electronic annotation

Genes annotated directly (4):
- vipr1b (vasoactive intestinal peptide receptor 1b): acts upstream of or within, IDA PMID:15713535; IDA PMID:18757498
- adcyap1r1a (ADCYAP receptor type Ia): acts upstream of or within, IDA PMID:15713535; IDA PMID:18757498
- vip (vasoactive intestinal peptide): acts upstream of or within, IDA PMID:18757498
- adgrg6 (adhesion G protein-coupled receptor G6): involved in, IDA PMID:25118328; IEA

Genes annotated directly: involved in, IBA (14):
crhr2, gcga, gcgb, gipr, glp2r, gna11a, gna12b, gna14a, gna15.2, gna15.4, gnaq, htr6, pth2rb, vipr1a

Genes annotated directly: involved in, IEA (4):
calcrl2, ptgir, gnat2, gnaz

Further genes annotated to more specific terms (108):
adcy2a, adcy2b, adcy6a, adcy6b, adcy7, adcy9a, adgrf3a, adgrf3b, adm2b, adma, admb, adra1aa, adra1ab, adra1ba, adra1d, adra2a, adra2c, adra2da, adra2db, adrb2b, adrb3a, adrb3b, aplnra, aplnrb, calcrlb,
casr, chrm3a, chrm4a, crhr1, drd1a, drd2l, drd3, drd4-rs, drd4a, drd5a, drd5b, drd6b, drd7, gal, gall, gcgra, gnas, gpbar1, gpr161a, gpr37a, gpr37b, gpr37l1a, gpr37l1b, gpr4, gpr61,
gpr78b, grm1a, grm1b, grm2a, grm6b, htr1aa, htr1fa, htr1fb, htr4, htr5aa, htr7a, htr7b, htr7c, htr7d, lgr6, lpar2b, mc2r, mc3r, mc4r, mc5ra, mc5rb, mtnr1aa, npy2r, npy2rl, or90b1,
or90e2, oxtra, oxtrb, palm1a, palm1b, paqr7b, prkacaa, prkar1aa, prkar2aa, prkar2b, prkx, psap, ptger2b, ptger3, ptger4b, pth2, pth2ra, pth4, rxfp2b, rxfp2l, s1pr1, s1pr2, s1pr3a, s1pr3b, s1pr4,
s1pr5a, si:ch211-132f19.7, si:dkey-206f10.1, si:dkey-247m21.3, smo, sst6.2, taar19s, tmem116
